# 1-acylglycerol-3-phosphate O-acyltransferase activity

Organism: Schizosaccharomyces pombe
Source: Gene Ontology annotations
Aspect: molecular function
Evidence codes: IBA biological aspect of ancestor; IEA electronic annotation; ISO sequence orthology

Catalysis of the reaction: acyl-CoA + 1-acyl-sn-glycerol-3-phosphate = CoA + 1,2-diacyl-sn-glycerol-3-phosphate.

Genes annotated directly (3):
- ale1 (MBOAT family O-acyltransferase): enables, IEA; IBA
- slc1 (1-acylglycerol-3-phosphate O-acyltransferase Slc1): enables, IEA; IBA
- vps66 (acyltransferase): enables, IEA; ISO

Identifier: GO:0003841
Synonyms: 1-acyl-sn-glycerol-3-phosphate acyltransferase activity; lysophosphatidate acyltransferase activity
Parent terms: is a acylglycerol O-acyltransferase activity; is a lysophosphatidic acid acyltransferase activity
